Organism: Bos taurus
Source: Gene Ontology annotations
Aspect: biological process
Evidence codes: IEA electronic annotation; ISS sequence or structural similarity

Genes annotated directly (3):
- SCN11A (sodium voltage-gated channel alpha subunit 11): involved in, IEA
- SCN1A (sodium voltage-gated channel alpha subunit 1): involved in, IEA
- TMEM120A (transmembrane protein 120A): involved in, IEA; ISS

GO term: detection of mechanical stimulus involved in sensory perception of pain
The series of events involved in the perception of pain in which a mechanical stimulus is received and converted into a molecular signal.
Identifier: GO:0050966
Synonyms: perception of pain, detection of mechanical stimulus; perception of pain, sensory detection of mechanical stimulus; perception of pain, sensory transduction of mechanical stimulus; sensory detection of mechanical stimulus during perception of pain; sensory transduction of mechanical stimulus during perception of pain
Parent terms: is a detection of mechanical stimulus involved in sensory perception; part of sensory perception of pain
